Organism: Homo sapiens
Source: Harmonizome dataset Heiser et al., PNAS, 2011 Cell Line Gene Expression Profiles
Set type: cell line
Association: gene-cell line associations by differential expression of gene across cell lines
Measurement: gene expression by microarray

High expression (1752):
SAGE1, ORM1, ORM2, FGG, FGA, FGB, GPR141, RBP5, LUZP4, H2BC1, HYAL1, ELMO1, H2AC1, KNG1, PIGR, MAGEB2, XAGE2, SLC2A4, CPS1, AURKC, RBM28, CBX4, PARP15, TRIM60, MAGEA1,
PPP4R3A, SCGB3A2, SSX2, GPRIN2, GDPD3, SND1, NBN, CCL17, NR4A3, RNF17, NPFFR2, IMPDH1, IL6R, OR8G1, ZNF800, NFYB, TDRD1, GCC1, VASN, DERL1, MRPS28, TMEM70, OR2W5, HPX, OR51F1,
UGT2A1, DHRS2, PANX3, GALNT17, ABCB4, KCNJ9, PRPH2, NLRC4, LACTB2, STAT3, RGS1, GLRX2, KCNA10, TMEM165, NDUFB9, INSL4, AGXT, RILP, CRYBA2, SLC13A1, NAGPA, DLX2, ATAD2, SSX6P, GHDC,
TRAM1, ST3GAL4, ENTPD1, LARGE2, ATP1A3, TCHHL1, HSPB7, DNAJC7, MAGEB1, TBL2, AOAH, TPD52, GSTZ1, SCO2, SFXN4, PSMG3, FNTB, POR, UPP2, ZDHHC23, DDX56, KRTAP9-3, PARP8, GPR78, POMT2,
SUMO4, KLHL11, DOCK11, MDH2, FASTKD5, MMEL1, ZP1, ZNF704, DSCR8, GGCX, PSAPL1, ANGPTL7, SLC11A1, NSUN5, CTNNA1, MAP3K4, GPR34, CSN1S1, WIPI1, PHF14, FUT4, STARD7, KRTAP20-1, WNT9A, MAL,
COLEC10, DRD3, FGR, TBXT, PNKD, RXFP4, SNTB1, CD1C, CAMK2G, EXPH5, GHRHR, IL12B, EPHA1, LRRTM1, TUBA3E, RPL7, SULT1A2, RAB5C, JPH1, IL17F, TRIM67, PPARGC1B, ATP5F1B, GPR171, CLCN1,
SLC16A10, ADCY5, JCHAIN, TAS2R60, MYD88, ACAA1, FMO9P, CNDP1, LBP, SLC15A1, PIK3CG, CP, KCNH7, LMO1, GNGT1, APOB, HPDL, MRPS34, ATP6V1F, ACSL5, MRPL13, GLDC, UNC93B1, WDR55, GABRR2,
RPS6KA5, PRKCD, FCRL3, B3GNT7, GORASP1, NKAPL, BATF, SLC22A2, TAC3, FASTKD4, BTNL2, REN, C4BPA, DAZL, SLC36A2, F11, ALDH1L1, RPL19, C1QB, RBP4, TNNI1, SUSD2, TGM1, OR52I2, KCNA2,
OR52H1, RGS8, BMP10, DLEC1, SSX4, TTC21A, OR6F1, ATP6V1C2, NMUR2, ABHD12, POLR3B, ELAVL4, GRAMD2A, UBQLN3, SSX3, SLC39A1, SCGB3A1, CBX2, CSMD1, FOXE3, STK11IP, TH, ADAM29, NPY6RP, KLHDC8A,
WNT8A, TMPRSS11F, C1QTNF7, NCKAP1L, TIMM17A, THSD7A, VTN, KLHDC2, WWC1, RAB33A, CDC6, ASCC1, PLEKHB2, IGFBP1, ESAM, BUD23, CTAG2, TEP1, CCL22, OR8A1, NETO1, ST7, AAAS, APOBEC2, CRTC2,
SLC41A2, OR52E2, TM2D1, FCAMR, EPHB6, TMEM65, CFAP100, SLCO6A1, DOCK3, MRPL24, SLC39A9, STMN2, MUC16, UTS2, TBC1D7, SEC14L3, VHLL, NOS3, NR4A1, ALG14, GADL1, DLX1, CCR3, HAO2, ZHX1,
ARL11, MAL2, EPS8L2, ABCB8, GRM6, MTBP, GPHB5, RFC2, TSPYL6, PHPT1, TXNDC11, SOHLH2, SEMA3E, FBXL20, ZFYVE26, MAPK4, NANOS1, OR5A2, CBR3, S100A9, PBOV1, FCRL2, PMM2, POLM, CNTN2,
PTAFR, PDE4D, VAV1, MED1, LIPI, BLMH, SMYD1, RNASE1, MYO7A, CTLA4, DIO1, KRT40, CSF1R, VCX, VCX3B, VCX3A, GPR137, CHRNB3, BFSP2, WIPF2, NR1I3, GABRG2, CSF3R, NDRG3, TDRD9,
ENO3, SELE, MAS1, IHO1, UNC50, CHKA, SLC9A8, STRA8, GJA5, ITGA1, ZHX2, RBM19, ACTR5, IL13, CCND3, CXCL9, RAB15, SSX9P, TDRD6, POLD2, FAM133A, ARFIP2, CYRIA, SSX7, CRHR2,
LGALS3BP, RASGEF1A, USP36, PIGH, CCL14, ADIPOR2, MRPL32, TNFRSF6B, CMTM8, WWC2, CDR2, CACNB1, OSGIN2, TUFM, TAFA4, TMEM53, PON2, SUPT6H, MALL, CHD4, GABRA4, CASC3, GRM1, MEP1A, SEC23B,
MAGEA11, DDO, NDUFB10, MYL3, DSC1, OR8G2P, ERG, GNLY, TRIM40, ASL, STAB1, AKR1D1, TTPA, DLAT, OR9K2, SLC35H1, SLC45A2, OPN1SW, ZC3H14, SLC19A3, TOM1, DRC5, ADK, OR2J2, SLC45A3,
DDC, CNDP2, TTC7A, GPX5, IKZF3, GCM2, ARMC5, SLC67A2, ATP6V0A4, CHCHD1, PTPN21, SCML4, LRPAP1, CDH5, MUC4, GPR150, SIPA1L1, OR5T1, NAV1, SLC5A4, OR5AC2, PSEN2, SORL1, NOD1, GPHN,
ARFGEF2, PLA2G2D, ODF1, DECR1, ACLY, SEMA7A, RABGAP1L, THRA, BPTF, S100A8, IL4, SYNGR3, CTAG1B, SMPD1, SLC12A9, AUP1, HPCAL4, KCNK17, DHCR24, ACTL6B, OLR1, LRFN4, OR52B6, EIF1, CRISP3,
UFC1, BDKRB2, TFRC, RRBP1, ASZ1, SSX8P, POLDIP2, WNT6, PRAMEF1, MIXL1, QARS, CD84, TMPRSS13, CD34, SYT15, LYPD6, NTHL1, SLC6A3, OGDHL, EPO, OTUD6B, SLC5A8, TFAP2D, SYVN1, LONRF3,
SACK1D, XAGE1B, CD53, TDP1, TMEM126A, INMT, BTN1A1, KLHL32, CALU, RUFY4, LYG2, XIRP2, TPO, ZNF80, TRAF4, VCX2, CLEC12A, KRT4, SYN3, KRABD3, SEC24C, HCCS, CGREF1, GPD1, CLEC6A,
PRLH, PDE8B, ZAR1, WASHC5, SELL, SLC25A31, DHRS13, RHOU, HCRT, TACC2, IL12A, NRL, ABCA13, CD40LG, SCTR, TXNRD1, BZW2, PADI4, HTR5A, DBNL, RIPK3, ADCY6, SLC2A11, TKT, APEH,
SYCP1, VIPR2, FAM124B, AIFM2, PSMD3, MAN2A2, GPX6, ANXA7, DEFA3, NGDN, KLHL30, FAM131B, VIPR1, EFHB, CD1B, KPNA2, MAGEC2, FOXR2, PKHD1, H19, OR10T2, PAGE2, PAGE5, GK2, AQP1,
PLEKHH1, GNAT1, LRP8, GIMAP7, SPINK7, CLRN1, USP46, TAAR6, SLC39A10, EDEM2, ALG9, WASL, SLC1A2, CPN2, ARF5, OR4C3, TREML2, GPATCH4, CD200, TEKT3, RCC1L, UBR1, SOS1, KRTAP20-2, OR5K3,
ZPBP, KCNH2, EML5, CGA, RHOV, SPAG5, ZAN, GLTP, IPO4, GARIN3, COQ9, TEAD4, GUCA2A, RDH10, CALN1, PTPRU, ABCG2, UROC1, TGIF2LX, POLR3K, CNP, COQ7, FBLN2, PEX11A, FAM25A,
IL21, USH2A, GLCCI1, SNX8, MRO, PTCRA, MAP1LC3A, SEMA3G, TERF1, SLC36A1, OR11H1, ELOVL3, CRISP2, POLR1B, VCY, VKORC1L1, FLVCR2, SLC26A8, MED24, TSGA13, CARD9, MNX1, ADAM7, ITFG1, DAB1,
SNTG1, OR52A5, INTS3, MOGAT1, GPR12, REG4, UXT, GPR88, SSX1, PTPN3, ACMSD, GUSB, SGPP1, PSMC1, P2RY14, MEOX2, COMTD1, CREB3L2, GDAP1, TCOF1, CNTNAP5, DRP2, MYBPH, LEP, IL2,
FBP2, EIF3B, MYCBP2, PIK3C2B, OR51A2, ALLC, MAB21L2, NDUFAB1, ACOT12, MYOG, CIAO1, ZNF804B, UCK2, CD244, CD200R1, FEV, OR9A4, ABTB2, WNT1, PHOX2B, FKBP10, NPSR1, PUSL1, NKPD1, SLC25A13,
SPTA1, CHST14, TACR3, TCL6, CORO1A, FEZF2, CPA2, VAMP5, TREML1, TMEM176B, NUP98, NKIRAS2, CLPS, KRTAP19-1, OR2A7, GALR2, KCNK16, SLC31A1, RCC1, PDCL2, UNC13D, TRIM42, CBR1, RPL23A, IFNW1,
UNC93A, TP53INP2, CPA5, PKP3, DDX54, TFAP2C, KCNB2, HK2, ERAL1, EPB41L1, TRIM68, VGLL1, DNASE1L3, NLGN4Y, HECA, OTOF, EYA2, LANCL2, OR4X2, CD247, HCRTR2, TEX264, RORC, NPBWR1, TMEM176A,
TRPV5, AFM, CHRNA1, CRY1, TRIML1, LCP2, MRPL33, FKBP14, S100P, HTR3C, MRPS16, TMIE, FCGR2B, ANGPTL3, SELENBP1, RTP3, ATP2A3, NUFIP2, PTPN23, SLC6A18, DBF4, AGXT2, OR8I2, SLC6A1, TRIM31,
OR1S1, TOE1, COQ6, PDGFD, DEFB128, ACADL, SLC6A20, MTX1, APCS, OR52E8, MAML3, DSPP, ST6GAL1, MACROD1, TCF15, GSTM4, AQP3, KCNJ1, CCR7, DKK2, GRHL1, CEACAM8, EHD1, MYOZ3, STATH,
CCR1, STT3B, CPXM2, VSIG2, TSLIG3A, GBA1, MUC20, CRNN, NLGN4X, IGFL1, HARS1, PHACTR2, ABCB7, TAGAP, NTRK1, GAPDHS, S100A7, TAOK1, POU6F2, HELB, ALDH8A1, HCRTR1, DNAJB9, PRKCH, ZNF710,
LYZL4, TNR, COX7B2, SDHB, HOOK1, HYOU1, NDUFA5, ARHGEF11, CYB561D2, ACE2, ZNF593, ADORA1, SLC11A2, UBE2W, OR8K5, PPP2R3C, PGLYRP4, SYT17, MKKS, IL9, WNT7B, OR4N4, KY, GPX3, MCHR2,
SRXN1, SLC4A11, CCL25, OTUD6A, CPVL, DES, VIP, PAQR7, OXSR1, OR6Y1, EIF4A3, BAZ1A, B4GALT5, GDF3, IDH3A, DDT, SLC6A7, LCE3C, MRPL12, CD40, CRISP1, IFT20, SLC17A1, PKIB, ABCB6,
OR52N5, CHRND, OTOR, DNAJC3, EIF3H, OR13F1, CX3CR1, SLC67A1, FRMPD1, PPA1, MLN, SLC34A1, GALNT12, CD300C, TTC17, FBXL18, PLCD1, LMTK2, LRRC45, S100A7A, TNFRSF11A, LRRC15, SEC61G, CRTAM, SST,
SSX5, FOLR1, PODXL2, NEUROD4, GM2A, ELOC, IRF4, TRPM2, GRP, CAPZA2, POLR2A, NRGN, MESP1, CPB1, SUCLG1, MAGEB4, EIF2B2, EGF, SH2D2A, RETNLB, RABGGTA, TNIP2, DIO2, CPNE5, KCTD8,
EDN2, TMED5, TRIM3, UBIAD1, COX7B, TMCO6, SCARA3, CBX8, RGS16, AMIGO1, SYT12, PDE4DIP, GRHPR, PNPLA2, ZNF683, SACK1A, CSAG2, GPM6B, CNTN6, SETD4, GLRA3, AHRR, P2RY6, SLAMF6, CHIA,
IL38, DUSP21, OR8S1, ACOT6, GFER, XKRX, TBC1D21, OR12D2, PDHB, CTNND2, OR6K6, RGL1, CLMN, MUC7, OVGP1, VSTM2L, ECD, STK32C, PIGS, FASTK, TRARG1, PSD2, AHSA1, EIF4EBP2, RPS14,
PPIF, MED30, GIMAP1, ATP1A2, DIAPH1, ZYX, GPR52, PHKA2, NKD1, ALKBH2, DIRC1, MLXIPL, ASB18, TEX12, SIDT2, CCKBR, C8B, PLAC1, PUS3, POP7, OR4M1, SPATC1, BAZ1B, SLC35A4, POLR2L,
PON3, TRABD, PFKFB2, OR2H2, FIGLA, XYLB, LAD1, CNNM3, DDIT4L, CRLF3, CYB5A, SLC15A3, SAC3D1, IAPP, HTR1E, USP16, OR2T29, GALNTL5, ITIH1, CRIP3, MRPL39, ATRN, AAMP, CSTF1, DCST1,
PEX16, SLC25A12, GAGE12C, LETM1, SLC2A2, ADCY4, KCNK12, CNR2, CLDN20, RGS10, MRPS5, GOLPH3, ACSS2, DSTN, SH2D1B, CHST13, PRAMEF7, CCDC27, ACSBG1, SBF2, PDLIM2, VPS50, RAP1GAP, HNMT, SCN11A,
ASB15, OR8H1, ZNF335, CCDC54, LDHC, FOXRED1, GNL3, SLC36A3, SPNS2, SLC27A5, GIMAP8, SLC10A6, PIWIL4, GLRX, KCNN4, CHST11, ADCYAP1R1, CRB1, GSTM5, DLST, SLC9A4, IGHV7-81, FMO3, ASIP, NRSN1,
MAGEA2, SPR, LINGO4, CKMT1B, STEAP4, TRAP1, SYCP3, ANKDD1A, SLITRK3, ERBB2, OR52E4, KIF25, TACR1, LAMB4, TFAP2E, PLTP, TIMM10, GINS3, CCDC141, NANS, RAB17, LCE3A, UBL4B, H1-3, FAM91A1,
EXOC3, CCR4, BCL7B, ANXA11, PON1, IYD, ESRRA, HCLS1, KRT10-AS1, LTBP1, CRYGB, HOXD1, CILP2, IARS2, VPS13D, OR10J5, RARA, GPRC6A, HYAL4, ORMDL3, SOX14, NTSR2, CDKL1, MAGEA12, MAGEA3,
GPR17, SLC37A1, MAEL, CCAR1, IGLV3-12, DPP6, ETFA, CSMD2, CHN2, ITPK1, HBE1, TMEM25, FGF23, KRT20, NOSTRIN, MICAL2, SRPRA, HTR4, DENND4B, CDK3, CCDC106, SLC32A1, SHTN1, XCL2, LY6D,
KCNMB1, SEC11C, MRPS22, NT5C1A, DLX3, CRP, PPL, RTL9, MUCL3, STAT5B, OR2V2, BLTP2, STT3A, HJV, ELAPOR2, SLC4A9, PGAM2, LARP1, PRR7, JARID2, CCNJL, RBM25, FAM78B, TIPE2, ALG1,
RPUSD1, PKD2L2, ACOT8, FCRL5, FBXW12, CCNO, ECE2, PGK1, KRT85, SCN10A, ZFYVE19, ZNF750, SLC30A8, ANGPTL5, MAGEA6, CHPT1, PGM5, DNAH3, MATN1, GLP1R, FRY, TRAF3IP3, DCST2, CHTF18, IMPG1,
AKR1B10, GRB7, ZFHX4, ITPA, VSTM2A, CYCS, DGKB, ARHGAP28, TSPAN14, P4HA1, OR6K2, CTNS, ESPNP, HGFAC, ACADVL, YWHAG, TAF2, SRA1, GLRA1, TAS2R40, PILRA, FZD9, CHL1, PURB, COLQ,
ZAP70, OVOL1, TYRO3, TM4SF4, UBE4A, GC, DMD, RND1, ADRB1, TXNL4A, UBE2Q1, BARX2, SFTPC, PADI3, PILRB, TRGV9, ATXN3L, OR4M2, NLRP2, PADI6, FSHR, OR51J1, GRIN2D, UTP20, SGF29,
DHRS3, LY6G6E, BLK, PLA2G2F, NPPB, GNPTAB, INSRR, DUSP8, NUDT1, ANKZF1, TRBC1, TMEM109, MAGEA5P, CNGA2, HARS2, FETUB, ZNRF3, VDAC2, PDZD2, NDFIP1, HAGHL, GATAD2B, UMODL1, TXN2, SLC17A4,
DNAJC5G, PVRIG, RASL11A, OLAH, VWA3B, TMPRSS12, COL4A3, SLC35E3, BAK1, PPM1M, HHATL, JTB, TUBA3C, PCNT, SNCB, OXER1, FAM124A, TCP11, SLC49A3, CD300LB, PAGE4, STOM, FGD2, RHOXF2, MORC1,
NUP210L, CPM, NUMB, RS1, TRIM71, IPPK, LSM5, TYW1, PRDM7, HIVEP1, VIL1, RNASE6, TRPC7, DNAJB12, PHTF2, CNTNAP4, TMEM163, ATP6V1B1, MEPE, GRM8, ANKRD20A4P, ZNFX1, MASP1, FAM110A, PICK1,
NAT8, FBXL7, SERPINC1, PGLYRP3, GCK, PLA2G5, STAG3, SARS2, CD1E, LIMK1, B3GNT3, AQP10, ZNF662, ZSCAN29, ABCG8, UBQLNL, SLC25A44, TEKT1, SYNJ1, OPRM1, NVL, IL19, LIN28B, IMP4, CDC42BPG,
RNF139, TMC6, CHD1L, TARS2, PC, APOL2, CPNE3, SAMD12, SLC22A16, SGSH, PHF12, FGFBP2, SERPINA12, NLRP5, NR1I2, PLXNB1, SLC5A5, HYAL2, FABP6, PAPLN, PHKG1, GNG5, PTCD1, TOR3A, ACTL8,
GGT1, LRG1, PYHIN1, DPAGT1, CILK1, DAG1, INTS1, OR6K3, SASH1, PTGS1, TMEM37, STAC2, KCNE2, SYPL1, EIF4EBP3, RNPEP, TIE1, GCKR, HTR1F, ANKRD55, TMEM139, ADORA3, LCE3B, IGLV5-45, CRCT1,
OXA1L, S100A12, NR0B2, ATP10B, ART5, OTOP1, KCNQ4, TFEC, ABCC1, FBLN1, PITX2, ZMIZ1, ATP5PF, OR13C9, TCP10L, ITSN2, PIGU, MTMR10, PLXNB2, SH2D6, NPC1, ALPI, SGCE, SPON2, LYPD2,
RALB, SCGB2A1, HUS1, CCDC78, OR6P1, TRIM34, RPL3L, RTKN, SSR2, POLR2B, GPR6, OR51V1, EP300, HMHB1, EIF2AK3, SPNS3, FRMD1, CASD1, ZBTB10, SIX3, MED18, SPINT1, MCCC1, MFN1, GCH1,
KEL, DDB1, NPR1, SLFNL1, POMZP3, GRM3, BTK, ERH, TSSC4, MIGA2, RPA3, YLPM1, ACTN2, TLR7, AADAC, AP3S2, COQ3, SMC1A, MYO1C, NUDT9, ASB5, BCAS1, NDUFV1, OR4A5, RPN2,
MEGF10, NDUFA12, TM4SF20, COL24A1, PSMB5, BEST4, BET1L, PAX3, PPEF2, SOST, DNAJC6, ASB12, IVD, BCOR, PMP2, ASTN1, KRTAP10-7, NDUFS6, CLCNKA, SFRP4, LIN9, PPP1R1C, DSCR10, HOXD10, JUP,
RAB3IP, ESPNL, CTSA, LY9, IGF2R, POLR1A, GAGE1, FCMR, KLKB1, TRIM46, AKAP9, BCS1L, MUC19, CCDC42, EFNA1, SLC26A9, IMP3, PIWIL2, ESPN, CYTL1, BRD1, IL17RD, MLH1, BMP3, SGMS2,
RBM38, EPHA8, SETD6, DLGAP2, TYW2, SNX13, GAPDH, BTNL3, TMEM62, ST14, SPDYC, INPP5A, DELE1, SLC6A19, LYPD3, MYOZ2, SLC5A6, PHB2, DUSP23, ULBP3, CDR2L, TP53RK, KRTAP9-2, YAF2, CACNA1I,
SREBF1, GPC5, IGLL1, POLR3E, KRTAP6-3, BRMS1L, OR5K2, MMP15, MNDA, ZP4, VPS26B, ACTR1B, IRAG1, TNP1, EEF2K, HSD17B10, PPIA, WDR49, KLF13, SLC17A2, IL23A, SERPINI2, ANKS3, CACNA1D, NCSTN,
FBXO24, CPEB4, ABCC4, TFDP3, CNGB1, RNF113B, BCL2L11, GKN1, DTNB, RXFP3, CYP3A43, TAS2R41, LECT2, RHOG, OR52J3, SEMA5B, PDXK, GGT2P, TUBGCP6, CYLC2, GRAMD1C, LAMA2, SLC22A7, CRYBB1, CD302,
MOGAT3, DLD, PRRT3, NDST1, FMR1NB, CADM1, MYO18A, RPSA, SLC22A13, DSC2, PRCC, HEYL, DPH1, WSB1, KIFC3, LTA, RAPGEF5, COP1, VPS11, HAX1, SPTBN2, CREBZF, ALK, RHBDD2, OR10A2,
TMEM125, MUC13, OR52I1, MTRF1, CSF2RB, MMRN1, ARHGAP15, PDLIM5, EGR1, OR2M3, OR5W2, CLDN14, PREB, CHRNG, CACNA1S, ATP8A1, APEX1, TAX1BP1, CFTR, RSBN1L, LIPK, GPT, PXMP4, MPHOSPH10, LEAP2,
CCDC116, MYL1, CRELD2, AP4B1, OR5AU1, SPOCK3, H4C1, LRP11, ELSPBP1, AACS, CHCHD2, DUSP12, IL20, SLC4A3, PCP2, FCHSD1, LIX1, SDF2L1, MDS2, TELO2, HTRA2, CLDN19, MRPL40, ALDH2, GLRX5,
GALNT10, MYO1A, EIF2B5, COX19, RAB40C, TGFB3, IGF1, VNN3P, ADGRG3, RANGRF, LGI1, SLC1A7, DEDD2, ASS1, MTNR1B, ZNF410, VPS35, CTSD, GPR45, PF4, IL2RB, COL9A2, TAS2R1, TAFA5, OR8B12,
CD96, THEM5, FGL2, APBB3, RAB20, SNRPA, FREM2, UBE2D2, LYSMD1, ARPC1B, EIF6, NHERF2, FOXN3, GSX2, ELF3, TCP11L1, MSX2P1, GABRE, TACR2, MRM2, ARHGEF4, RAD21, GALK2, TSLP, CLN6,
KLF15, PLA2G2E, DYRK1A, KRT19, MAPDA, HEBP2, NRG2, NDUFS3, SUMF2, ARIH2, AHSG, NEK4, TMEM63A, CLEC1B, ASB17, STRA13, NEUROG2, MAP3K9, MEIS2, PPIB, EIF2S1, ODC1, FBXL19, TC2N, LCE1F,
TNIP1, GOT2, FASLG, KCNA7, NEUROG3, RANBP17, PCDHB18P, B3GAT2, BTNL8, GUCA1B, PIGO, MID1, ZDHHC19, PUS7, SH3BP4, QPRT, KRT83, DYDC2, COXFA4, PLCE1, PLEKHA7, PROX1, TOMM40L, GABRB1, GBX1,
UCP2, CHRNA5

Low expression (1160):
EEF1AKMT1, SLC25A4, TCFL5, IFNGR2, ZNF32, PTK2, DZIP3, PRPS2, ZNF555, RASSF3, ZNF431, DCAKD, ABL1, ZNF358, MAN2B1, LMLN, FBXO4, NISCH, GALNS, MGAT2, ZNF627, FFAR1, NIPSNAP3B, ZNF790, CUEDC2,
ST6GALNAC6, GALNT11, CBX5, RCN1, NSMAF, SPANXN3, PLP1, MRGPRX2, FBXW8, TBC1D22A, TMSB4Y, BACE1, ZNF510, ZNF23, MIER2, RASSF8, TIRAP, PCGF2, SVIL, DENND1A, ZNF254, CKLF, ZNF251, CHRAC1, ZNF438,
DHFR2, CBY1, ZNF519, FGF7, ADGRA3, SMARCA2, PRKACA, HDAC6, SNX25, PIGV, LRRC46, ZNF225, CRIPAK, ARL3, CCNK, ZNF605, VIRMA, DPY19L4, ZNF250, VPREB1, TMEM107, ZNF623, LAMC1, HMGN4, COQ5,
CWF19L1, RNF135, TTLL1, TCEAL6, ARHGEF10, GPRASP1, HSDL1, ZNF22, CTPS2, ZNF25, SLC25A38, ZFP90, PACSIN3, RAD51C, PRMT2, SRR, PPP2CA, PHYH, RTL8A, BAX, ARHGAP42, ZNF544, ZNF30, PROKR2, ZNF714,
RFC1, NAT14, AFF4, NEK9, FBXW4, H1-10, ZNF345, TMUB2, PIP4K2B, ACTR1A, SLC39A3, MYH13, LRCH1, INTS8, TCTN1, MED20, CALCOCO2, NIPA1, NPEPPS, STK39, RBM12B, PSKH1, TMEM67, BIVM, B3GNT8,
RAD54B, LSM4, SH3BGRL, ZNF155, DEFB115, PARP14, OR1L6, ZNF430, BSG, ATP11C, GLT1D1, HIPK2, SMAD4, NUDT10, IFT81, SDCCAG8, RAB11B, PHF19, CORO1C, ARMCX3, BRD3, SLC35B3, ZNF10, PIP5K1C, ZNF333,
SLC25A20, FAM114A1, MARCHF9, PI4K2A, WDTC1, APOBEC3B, SEPTIN8, PDCL, ACO1, NNT, SEPTIN4, TRIO, FAIM, ATF2, MOSPD2, TERF2, TGIF2, MAPRE2, OR13J1, CFAP53, TMSB4X, ITGA6, OXCT1, ORAI3, LYST,
PIN1, EIF4EBP1, NUDT14, AQP9, ZNF708, ZNF284, XPNPEP3, GNAI2, SLAIN2, FZD6, WSB2, PLPBP, SLC68A1, MMP1, OR10Z1, EFNB2, MRGPRD, TCEAL3, SMARCAL1, PABIR3, BPHL, P3H1, POLR3GL, RAVER2, DDB2,
TM9SF4, HNRNPA0, TNFAIP8, ZNF302, USP32, POGLUT2, MIPOL1, MANEAL, PPM1D, SLC39A8, ACD, RIDA, VPREB3, ZSWIM6, RNASE8, RWDD2B, ZNF230, WDR19, RBMY2BP, MARCHF2, SENP8, TCEAL4, AMN1, RRAS2, MPDZ,
ST20, NRSN2, PJA1, ZNF44, ZNF607, CTNNAL1, ZNF100, ZNF75A, ANKRD50, TEF, LRP12, ZNF562, SPOP, LAPTM4B, KMT5A, APOBEC3A, EBAG9, BEX3, PRELID2, CSNK1G2, APPBP2, MTHFSD, LALBA, SART3, ZNF675,
BTD, UQCRB, ABCA10, EIF3E, EFNB1, ZNF274, ACADSB, KRCC1, TLCD3A, E2F5, LRP3, KIF27, CALR, ZNF546, IMPA1, ZC3HAV1L, PTDSS1, ZNF443, ARMCX6, SPIN1, RHBDD1, LGALS3, KERA, CBX1, PARP9,
CFDP1, SENP7, NECAP2, CBLB, BTRC, RPGRIP1L, SPON1, NME4, PABPC3, FSD1L, RRM2B, CCDC92, TCEAL2, ERLIN2, TCF3, SFXN3, ZNF774, LDOC1, TRIAP1, GTF3C6, ULK2, SMYD3, FN3K, ZNF624, HDX,
HPS1, TUBD1, PTPMT1, CHMP1A, SLC12A6, ZNF181, ZNF670, WDR31, AP2B1, ZNF232, ZNF491, PMS1, KLHL22, PER3, STX2, ENO2, MAP4K4, GLI3, PDE7A, AARS1, ZDHHC4, FLNA, DGUOK, BLOC1S2, BAP1,
TM6SF1, ABR, MED13, ZNF91, CETP, SAMD4B, RNF166, EPC1, CYB5B, ZNF792, ZNF275, C5, CARD8, PHF20L1, DYNC1LI2, MYO1B, DHRS12, RSU1, ZNF493, TSC1, ELP4, SLC49A4, EVI2B, HACD1, ZNF160,
ZNF780B, KCNJ5, ASTE1, PTER, MORN3, TMEM38A, ALX1, RLF, GNB5, KEAP1, SH3GL2, BCL7A, PHF6, CYLC1, POLK, DNAAF4, ZNF189, ARL13B, ZNF490, OR5I1, TM2D2, TRERF1, ANXA2, GRK3, TLN2,
CXCL16, KLRC1, XRCC1, PLP2, GNB1, TMEM17, RTL8C, LRRC27, ZRANB3, ZFPM2, POLR2K, PIK3R1, KATNAL2, ING4, SERPINB6, WFDC12, HSPBAP1, ATF7, LILRA2, HHAT, PCDHGA2, XTBD1, COQ10A, ZNF606, GPATCH1,
DGKA, DNAL4, EID2B, NEK11, QPCTL, SETD3, DYNC2LI1, ZDHHC8, CCL13, FBXL12, SF3A2, RTL8B, CCNJ, PPP3CA, WDR5B, ZNF571, ZNF658B, CDKN2D, ZNF738, BMAL1, SEC22A, CNN3, PCBP4, FBXL5, PCDHB14,
BICD1, ARRDC3, MYBL1, TRIM8, TMLHE, THAP10, CASP6, BTBD2, OXR1, ASPHD2, CHD2, TBC1D23, ZNF532, OSBP2, BCKDHB, ANXA2P1, NR2F2, PLD3, MLANA, HSBP1, SYT4, APBB2, LDB1, IGLV7-43, MED13L,
EZH1, PPP2R3B, GABARAPL2, TBC1D4, CCDC102B, ZNF613, CEP170, EXOC2, CCM2, OR3A1, ZNF140, LZIC, RECQL, ASB13, HOXC4, CCDC91, TTBK2, PBRM1, ASH2L, ZNF568, TK2, UCK1, PABPC1, CLDND1, APAF1,
CYBRD1, RAB40B, ANKRD26, FTL, PGPEP1, EPB41L2, PHF20, ZNF700, TERF2IP, BCL2L13, EP400P1, BFAR, ZNF554, DET1, ATF7IP, RNF146, PLEKHG2, HDAC10, SHKBP1, SMC3, SH3GL3, XAB2, WHR1, FBXL9P, KIF3A,
ADAM20, SLC30A9, ZNF221, CPXCR1, RTBDN, XRCC4, UBTD1, ISCU, SEPTIN10, BRIP1, CYGB, ZNF507, SCAMP4, FGD1, VAMP3, ZNF585B, LSS, MVD, NBR2, LCAT, TNPO2, SIRT2, ZNF440, CAMKK2, NMB,
NMNAT1, ST3GAL2, ZNF709, BBS10, LRFN3, ZNF175, QRICH2, ZFP30, CETN2, THAP1, BCORL1, MKS1, WDR90, TPD52L3, RFFL, TFDP2, PPIL6, TNNT1, CYB5D2, COL4A5, PPM1E, PIK3C3, TRPV2, ZNF425, MEX3D,
NFAT5, ZNF569, ZNF329, HINT1, TCTN3, ACADS, VN1R2, SERPINB2, SNX16, CCDC126, THSD1, RCBTB1, FADS2, ZNF514, SLC27A1, RAB32, TBC1D3B, BBS12, PAM, ZNF599, KDELR3, CALCOCO1, CARM1, CMTM6, RARS2,
ESD, DEFB129, CDKL3, IL6, WRNIP1, MPV17, TBL1X, MINPP1, GNRH1, PXN, AGA, SEC31B, SPG7, BOK, ZNF223, ZNF585A, ZNF416, TCEAL8, RHOD, ZNF677, TSPAN8, VEZF1, USP11, ARL6IP6, MRPS33,
TPST1, ZNF429, PCDHB13, SAP30BP, SIX1, MACROH2A1, COX11, YPEL5, YJU2B, EVI5L, GOLGA7, SNX11, CDC27, SNF8, DRC9, FRMD5, UBL5, LNPK, GINS2, TTLL11, MID2, CDH1, GGNBP2, GOLGA5, STK24,
SEC14L2, CSPP1, B4GALT6, STK11, PPP1R12C, TBC1D3C, SHOC2, GPATCH8, GPR68, KCTD13, TRIP11, TMEM117, SOX5, UBE2E2, ITGB3, NMT1, CD99, DTX3L, NUTF2, GRN, OR9I1, BRCA1, ATP6V1C1, LYZ, SCCPDH,
DISP2, F8, NRN1, DIABLO, CCDC122, OAZ1, ANAPC5, NPBWR2, EXOC7, CALM1, CEBPG, BTBD6, OC90, ATP6V0E1, FAM78A, UBR5, KRTAP13-1, SRP9, IFNA6, PPM1F, CFAP70, ZNF594, PRELID3A, TAS2R7, OR5P2,
ZNF114, PIAS1, ZNF257, MARCHF5, MAP6, EME1, FHL1, EFNB3, SPIN2A, POGLUT3, BCL2A1, NEIL1, BDH1, TTYH3, CD72, SACK1B, TBC1D3, POLH, FDFT1, CYB5D1, MARCHF8, ANKRD46, ZNF581, KIAA1586, CDH3,
MAP1LC3B, TRAF5, HLA-F, TRIM37, NFYA, SMAD5, ZNF573, DEFB106A, IQCB1, KLHL5, ZFAND1, JAGN1, RNF170, ZNF239, GRB2, FSCN2, NEDD1, BRF2, DBF4B, CLK1, DNAH14, SIGLEC9, HEATR6, PAGE3, NFATC3,
CCDC191, TBC1D3P2, HOXC11, UBE2Z, MARCHF3, UACA, GHRH, CD276, PHF7, NPL, DPYSL2, CAMLG, TFAP2A, TMPRSS5, G6PC3, CYB5R3, L3MBTL3, BCAR1, FRMD6, WDFY1, SLC25A42, TTC21B, FBH1, FBXL2, SLC16A1,
TTC28, B9D2, CNKSR3, AGPS, RPS4Y2, OR2B6, FOLR2, ZC3H10, SUDS3, WNT8B, ZNF449, DEF8, PHF10, ZKSCAN3, RABEPK, AP3M2, CCNL1, GTF2E2, TBC1D19, HMX2, TIGD7, USP6, CYP4V2, RLN1, MACF1,
GANC, GTF2H3, BTBD16, GTPBP2, LARP6, CNTNAP1, SEPTIN11, KRTAP8-1, SIGLEC14, TMOD2, ETFRF1, KIF3B, PRPF18, IQCH, ZNF791, ZNF428, OR10S1, COG4, DEFB121, MLLT1, RUNX1, OR4A16, FGF7P2, FOXD1, ZNF565,
ZNF462, IFNK, PBX3, ASB2, SPAG4, TSPAN10, GALNT2, NFIX, DHX40, PABPC5, BCAS3, MATN2, TLR8, ZNF706, ZNF382, PRKCSH, RASL10A, BRSK1, QDPR, GOSR2, BAG4, GPC4, OR52D1, PRKAB1, GAS6,
CHRM5, SLC22A17, ZFAND3, RBBP4, ATIC, PIAS3, OR10A4, DDI1, CD79B, ARHGEF1, WBP2, PPP1R3F, RIGI, R3HDM2, DPP8, RAPGEF6, PAK1, DDHD2, STC2, GPR19, ANP32E, ETV5, ITGA3, TMEM175, KNTC1,
DEFB126, TOR1A, ZCCHC14, OGN, JOSD1, ZCCHC10, ABHD14A, FGFR1, TLCD5, SIM2, PRRG3, ERMAP, ZNF43, MAP3K7, DKKL1, TRBV5-6, ZNF85, CTXN1, RIN1, AP3D1, TM7SF3, RAD50, PLXDC2, APOBEC3F, CEMP1,
MAP2K7, KIF5B, WAPL, SANBR, BCL2, ZNF557, RRAS, CDC23, KLHL27, CYP2C18, MAFB, LRRC24, LINGO2, PLPP6, ZCCHC8, ALDH18A1, ZFP14, ZNF691, ZNF117, SPAG1, FADS1, NFE2L1, TRBV5-1, COPS7B, NTRK2,
OGA, H6PD, PIGL, POLI, SAXO6, ZNF69, OR5M8, GABBR1, SPTLC3, MAP3K10, TNP2, CDR1, ZFP28, UBQLN2, CENPP, CAPS2, BST1, CIC, ZNF718, ZNF793, INA, SCMH1, CNNM2, CYP2C19, BNC2,
GLIS3, NSUN3, CDK5RAP2, C1RL, CSNK1D, HP, CIP2A, ANKRD11, MLF1, HMGCL, ST3GAL3, FARS2, MBP, HLA-B, F2R, MMP26, SSH1, RETREG3, FBXL8, COG6, SLITRK4, ZNF484, OR7A10, MRPL45, OLFML2A,
ROM1, ZNF442, DEFB125, RAB35, THAP5, B4GALNT4, OR4C12, COIL, KLF6, PHF11, DNAJB5, EFCAB6, AMH, FZR1, CDKN1A, HMG20A, ZIC2, MMP10, HOXB7, MBD5, USP22, PSMD11, HGSNAT, FLOT2, RECQL5,
ZNF470, ZFP1, ANKRD18A, RNASEH2A, PSMD9, GPRASP3, IGFL4, FAM234A, ONECUT2, SESN2, DNAAF11, ST8SIA6, SAMD1, PNPLA6, PLEKHF2, NTAN1, CCHCR1, C5AR1, SLC24A1, PARS2, TESMIN, ZNF763, PPHLN1, HOXC5, ZNF441,
DHX8, GRPR, CGB3, RANBP10, FZD2, FBXO2, CTNNB1, MAP2K1, NFATC1, MMP7, SH3PXD2A, ARSJ, BDH2, BMAL2, REXO1, TAS2R13, CYP2E1, IGLV3-27, TMOD1, TOP3B, BCAT1, DBNDD1, COMMD5, KLRC3, PCDHB16,
RASGRP1, SH2B3, CCDC110, ENY2, LAYN, PSMC3IP, CA11, PLSCR1, BSCL2, SLC16A13, RNASE2, OLFM1, ZMYM3, FXYD6, IL27RA, ANAPC13, RSPRY1, NEIL2, TMEM44, MEX3C, ZNF347, RNF122, RFLNB, OLFM2, SEPTIN3,
AGTPBP1, PENK, GPSM1, NWD1, SLC6A16, EFTUD2, IFIT1, KCNAB3, FLRT2, STOX1, SEMA6D, HOXB9, ZNF516, CDH11, NUDT12, DRAP1, RHEBL1, TSEN34, NAP1L3, RMI1, STEAP1, HYLS1, ZNF625, IFIT2, PRSS23,
EPS8, ZNF66, PML, HOXC8, NLRP4, MARK4, GMFG, ZNF616, VTI1A, ZBTB5, PYCARD, SLC43A1, ZDHHC1, NUDT11, MARVELD1, SALL2, CH25H, ZNF136, FLRT3, APOC1, PPP2R5C, KCNK15, TNFRSF17, KIF3C, TRPC1,
PARP10, CA5B, KCNK6, KLHL33, MLX, TNFSF9, TLR6, TGFB1, ARSL, EMP3, JAG2, RUNDC1, SERPINB5, IRS2, MEIS3, TNFRSF10D, NOVA1, PPFIBP1, SUMO2, FAM90A1, TMEFF1, SLC25A25, STN1, EMD, APOBEC3H,
HEMK2, TIPE3, AFF1, PHF24, PCDH9, SRPX, MAPKAP1, BICC1, APOBEC3C, ZNF626, NBL1, ANKRA2, KLHDC1, BEX5, PCDHB3, NXN, SLC26A2, PTHLH, FGFRL1, APCDD1, VIM, SLITRK6, MAGED4B, AOC2, CFAP251,
SLC13A3, RANBP3, KLK1, SOX6, IQCN, DSE, RORA, TRADD, ZNF415, CPEB1

Gene list: AU565
